Organism: Mus musculus
Source: miEAA, miRPathDB WikiPathways mature

microRNAs (12):
mmu-miR-143-3p mmu-miR-150-5p mmu-miR-151-5p mmu-miR-155-5p mmu-miR-181c-3p mmu-miR-18a-5p mmu-miR-1a-3p mmu-miR-23a-5p mmu-miR-24-2-5p mmu-miR-34a-3p mmu-miR-7578 mmu-miR-96-3p

microRNA set: Insulin Signaling
